Organism: Homo sapiens
Source: Human Phenotype Ontology gene annotations

Genes with this phenotype in their diseases (1):
- ALDH4A1 (aldehyde dehydrogenase 4 family member A1): hyperprolinemia type 2 (OMIM:239510, 5/5)

Phenotype: Reduced tissue delta-1-pyrroline-5-carboxylate dehydrogenase activity
Concentration or activity of delta-1-pyrroline-5-carboxylate dehydrogenase (P5CDH; EC 1.5.1.12) below the lower limit of normal. P5CDH can be measured in multiple tissues including leukocytes and cultured fibroblasts. P5CDH is a mitochondrial matrix NAD(+)-dependent dehydrogenase which catalyzes the second step of the proline degradation pathway, converting pyrroline-5-carboxylate to glutamate.
Identifier: HP:6000695
Parent terms: is a Abnormal tissue enzyme concentration or activity
